# farnesylcysteine lyase activity

Organism: Rattus norvegicus
Source: Gene Ontology annotations
Aspect: molecular function
Evidence codes: IEA electronic annotation; ISO sequence orthology; ISS sequence or structural similarity

Catalysis of the reaction: S-[(2E,6E)-farnesyl]-L-cysteine + O2 + H2O = (2-trans,6-trans)-farnesal + L-cysteine + H2O2.

Genes annotated directly (1):
- Pcyox1 (prenylcysteine oxidase 1): enables, ISS; IEA; ISO

Identifier: GO:0102149
Parent terms: is a prenylcysteine oxidase activity
